activation of protein kinase B activity
Mus musculus, Gene Ontology annotations

Any process that initiates the activity of the inactive enzyme protein kinase B.

Identifier: GO:0032148
Synonyms: protein kinase B activation
Parent terms: is a activation of protein kinase activity
Aspect: biological process
Evidence codes: IDA direct assay; IMP mutant phenotype; ISO sequence orthology; ISS sequence or structural similarity

Genes annotated directly (4):
- Tcl1 (T cell lymphoma breakpoint 1): involved in, IMP PMID:28262547
- Slc1a1 (solute carrier family 1 (neuronal/epithelial high affinity glutamate transporter, system Xag), member 1): involved in, IMP PMID:23827345
- Tm9sf5 (transmembrane 9 superfamily member 5): acts upstream of or within, IMP (has output PR:000050596) PMID:34635817
- Notch2 (notch 2): acts upstream of or within, IDA (has output PR:000050596) PMID:34635817

Genes annotated directly: involved in, ISO (4):
- Cxcr2 (C-X-C motif chemokine receptor 2)
- Igf1 (insulin-like growth factor 1)
- Nrg1 (neuregulin 1)
- Prkcz (protein kinase C, zeta)

Genes annotated directly: involved in, ISS; ISO (5):
Ppia Gas6 Mt3 Fgf1 Itgb1bp1
